# FOXC1 (forkhead box C1)

Organism: Homo sapiens
Source: ChEA3 tissue library, cervix
Content: genes co-expressed with the factor in samples of this tissue

Co-expressed genes (300):
FOLR1, FOXF2, PSCA, NTS, COL4A6, ZNF395, NXPE2, CCN5, RHOT1P1, DEPDC7, PTPRR, SYDE1, ALX1, SERPINF2, BANF1P2, MT4, CA9, RPS28P7, RPL13P12, AC004057.1, HLA-U, CLIC5, KIAA0319, RPS2P5, PRKAR1B,
EVPLL, RP11-565P22.6, C13orf42, TMEM221, GNMT, LMO7, CACNG6, AC005943.2, EGLN3, CCDC187, OSBP2, MMP23B, NOL3, IRGC, IL33R, BMP6, ALDOA, SEZ6L2, UROC1, PAQR5, ARID3C, GARIN5A, KLK1, RP11-277P12.6, FXYD4,
SRMS, HCG4B, CREB3L3, RPL23AP42, AL109927.1, APOC3, APEX2, ALOX15B, IZUMO4, AC018641.7, TBC1D3C, PLP2, GRB10, RHPN2, UBQLN4, RNF208, C1orf226, SLC44A3-AS1, TMEM164, NUS1P1, HHLA1, TMPRSS3, CLU, PRSS41, RHOF,
ITGA5, NBPF4, PDE2A, RP11-242D8.3, HLA-K, FAHD2P1, SORBS3, BORCS8-MEF2B, TRIM29, PRSS21, ARAF, IMP3, LY6K, ELK1, RPS4XP3, GAGE2E, TSPAN8, FA2H, ODAM, CFB, CD55, MCRIP2P1, LOXL2, KRT10, UBASH3A,
EFL1, ARRDC2, GPRC5A, RPS2, MATK, CCDC110, ENO2, PTPRH, CCDC86, EPS8L3, ABHD17C, PPP1R3G, CDK5R2, ZNF768, SAMD1, RP11-415I12.2, KLRK1, TSC22D4, ALG1L9P, RASGEF1C, HOXC10, SLC38A5, SBK3, PRSS36, FZD10,
DEPTOR, RAB40C, WFDC10B, EEF2, WIZ, MEGF6, CPNE9, LINC01556, OPTC, RP11-572P18.1, MSLN, C8orf58, KRT8P26, SSTR5, PGLS, AGPAT2, RP11-298A10.2, MUC13, MISP, PIGT, ZNF358, RCOR2, GAGE12F, GAGE12G, TPSP2,
RP11-396M11.1, NFKBIL1, RUSF1, C3, TNFRSF1A, MB, SLC27A3, GRK5, PLIN3, GAPDH, SYVN1, ANKRD34A, SLPI, AC006449.1, AC006449.2, PRR14, FTH1P15, KDM3A, FARSA, ZNF672, SNX33, RARA, RP5-1087E8.2, SOX13, PSMD4P1,
TMEM47, AC005154.8, GABRP, RP11-515E23.1, WIPI2, IGLJCOR18, SLC19A1, SPINDOC, MED12, SMOX, NDRG1, RP4-800G7.1, PHKA1, BTBD2, HSPD1P16, LUZP6, RP13-254B10.1, SAMD10, TNNT1, C10orf90, FHL3, ZFPL1, MXI1, SETD1A, ABCG1,
ANGPTL4, KCNK15, RP11-599J14.2, PNCK, GATA2, MYO1G, NTSR2, TCF3, TM4SF1, AKAP4, GAGE12B, DMTN, SERPINB6, HK2, ANKRD30A, SCAMP2, DHRS7C, ZBTB12, MYO15B, WASH7P, C1QL1, AKAP12, S1PR4, CTD-2318O12.1, PPP6R1,
IGFBP3, CDCA7L, SLC6A8, GPX1P1, RIN1, PLEKHA6, MRGPRD, GRB7, LRP5, ZNF653, FCHO1, EEFSEC, CTD-2545M3.6, PDIA3P2, GIT1, PANX2, OR7E7P, SLC5A10, ELF3, PIM1, RP11-156P1.2, MEN1, CLDN9, OTUD5, WFIKKN1,
NOB1, SF3A2, ABTB1, ASPDH, RPL29, HMG20B, XXBAC-BPG170G13.31, HPS3, KRT16P1, ALDOC, TFR2, PAGR1, HYI, SUV39H1, ZDHHC9, CTC-756D1.1, RPS3, PATL1, CYP2W1, SLC9A3, CTD-2012J19.2, CYSRT1, RP13-128O4.3, RP11-435F17.3, ACE2,
RP11-393K19.1, AGR2, MSLNL, VIP, KCTD15, C11orf86, IFITM10, CCDC120, SCNN1D, STXBP2, IL22RA1, C11orf24, ZG16B, FNDC11, RP11-66N11.6, RP11-212D19.4, CKS1BP3, CARD6, SLC16A8, RP11-274B21.4, PPFIA4, PHETA1, WBP1LP2, CTDNEP1, AC234582.1
